Organism: Homo sapiens
Source: Gene Ontology annotations
Aspect: biological process
Evidence codes: IGI genetic interaction

Genes annotated directly (1):
- GNB3 (G protein subunit beta 3): involved in, IGI with UniProtKB:Q61011 PMID:29206867

Further genes annotated to more specific terms (38):
ABCA2, ABCA3, ACSL3, APOC1, APOC2, CAPN2, CHP1, CHRM5, DGKH, DNAJC19, ENPP7, FABP3, GRPEL2, HTR2A, HTR2B, HTR2C, LDLR, LPIN1, MFSD2A, MIR30C1, MTMR1, MTMR2, MTMR3, MTMR9, NR1H4,
PDGFA, PDGFB, PHB2, PITPNM1, PITPNM2, PLCH2, PRKCD, RAB38, SCARB1, SCP2, SPATA18, TAFAZZIN, XBP1

GO term: regulation of phospholipid metabolic process
Any process that modulates the frequency, rate or extent of phospholipid metabolic process.
Identifier: GO:1903725
Synonyms: regulation of phospholipid metabolism
Parent terms: is a regulation of lipid metabolic process; is a regulation of phosphorus metabolic process
Regulates: regulates phospholipid metabolic process
Child terms with annotated genes: regulation of phosphatidylinositol dephosphorylation (5); regulation of phospholipid catabolic process (6); regulation of phospholipid biosynthetic process (20); regulation of phosphatidylcholine metabolic process (8); regulation of phosphatidylethanolamine metabolic process (1); regulation of cardiolipin metabolic process (5); negative regulation of phospholipid metabolic process (6); positive regulation of phospholipid metabolic process (19)
